Organism: Mus musculus
Source: Rat Genome Database disease ontology annotations
Evidence codes: IAGP association of genotype and phenotype; ISO sequence orthology

Genes annotated directly (2):
- Abca4 (ATP-binding cassette, sub-family A member 4): ISO from ClinVar PMID:10958761
- Lrat (lecithin-retinol acyltransferase (phosphatidylcholine-retinol-O-acyltransferase)): IAGP from MouseDO; ISO from CTD; ISO from OMIM; 1 more

Disease: Leber congenital amaurosis 14
A Leber congenital amaurosis that has material basis in mutation in the LRAT gene on chromosome 4q31.
Identifier: DOID:0110188
Synonyms: LCA14; LRAT-RELATED CONDITION; LRAT-RELATED DISORDERS
Parent terms: is a autosomal recessive disease; is a retinitis pigmentosa; is a Leber congenital amaurosis
